Disease: autosomal dominant limb-girdle muscular dystrophy type 1
Species: Rattus norvegicus
Database: Rat Genome Database disease ontology annotations
Description: An autosomal dominant limb-girdle muscular dystrophy that has material basis in heterozygous mutation in the DNAJB6 gene on chromosome 7q36.
Identifier: DOID:0110305
Synonyms: autosomal dominant limb-girdle muscular dystrophy 1; AUTOSOMAL DOMINANT LIMB-GIRDLE MUSCULAR DYSTROPHY TYPE 1D (DNAJB6); autosomal dominant limb-girdle muscular dystrophy type 1E; LGMD1D; LGMD1E; LGMDD1
Parent terms: is a autosomal dominant limb-girdle muscular dystrophy
Evidence codes: ISO sequence orthology

Genes annotated directly (1):
- Dnajb6 (DnaJ heat shock protein family (Hsp40) member B6): ISO from CTD; ISO from OMIM; ISO from ClinVar PMID:16199547
